Gene list: AZ521
Species: Homo sapiens
Database: Harmonizome dataset CCLE Cell Line Gene Expression Profiles
Description: A immortal human stomach-derived cell line cell that has the characteristics: Human gastric cancer cell line. TKG0185 (Deposited from Tohoku Univ.). (Cell Line Ontology, CLO_0050792)
Set type: cell line
Association: gene-cell line associations by differential expression of gene across cell lines
Measurement: gene expression by microarray

High expression (265):
DACH1, KCNJ2-AS1, HOATZ, KERA, EPHA7, KLHL14, SLC52A3, GCG, PAPSS1, SALL4, SIK2, EGLN1, HMCN1, WDR47, MIR1915HG, KRTAP4-4, ASB14, WLS, PCDH18, AKR1E2, ROBO2, DSC1, ZNF503-AS2, PHF6, RRP15,
GPR155, ENC1, MTM1, ZC3H15, IL17RD, PAX6, LCA5, ARHGAP24, FAM169A, EIF4E3, ARB2A, PLRG1, HDDC2, SP8, CCDC160, FGF20, DPPA2, KCNJ2, OSR2, MBIP, TNFRSF19, LEMD3, EARS2, UTF1, MAMDC2,
EPOP, SACS, PTPRZ1, SNCA, HSPA4L, MEOX2, FGF10, LOC100507461, SYPL2, IFIH1, GASK1B, NEBL, WDR75, ZFHX4, ISOC1, GAD1, RANBP2, FGF8, NKX2-8, LOC648691, MED4, ZNF503, MGC45800, PIK3C2A, ALDH1A1,
PI15, RMDN2, NKAIN3, DSG1, MMRN1, ZNF45, LRP4, ZNF442, FAM171B, PAGE4, TCF7L2, INTU, BTG4, ITGAV, ITM2B, RBM20, ADAM2, ZNF283, LUM, DDHD1, CLPTM1L, SP4, PCDH9, CYFIP1, NELL2,
EPYC, MYL12B, TUBD1, ADAMTS18, TBC1D32, NTS, ZNF540, GGH, HOXA5, SOWAHC, DLGAP1, TOR1AIP1, SLC2A3, TMEM41B, VPS13B, PLEKHG1, ZNRF3, LINC01148, FAT4, LLPH, LOC730098, ZFP64, SLF1, MIXL1, IRS1,
USP27X, NFAT5, WTIP, MC5R, OR1C1, HOXA4, SMR3B, ZNF260, ZDHHC2, ELP4, CNPY1, DNAJC24, COL4A6, SP5, TOM1L2, MUC7, LHX2, LINC00540, CYB5B, PPP2R1B, DSC2, ELFN1, TPD52L1, PLEKHA8, SNX3,
ASXL3, NKX3-2, RBPMS2, ZMYM4, TMEM88, SKIDA1, SPRY2, HSPA8, NIPA1, SLC25A21, NAA15, HNRNPC, APBB2, EDN1, HOXA2, SAGE1, HOXA-AS3, ZNF239, ZC3H12B, RAB11FIP3, MTAP, DOCK1, MMP10, BMP4, DCHS2,
KCTD11, PDE4D, DPF1, SEMA3E, ANOS1, MAMSTR, CNOT7, SNORC, FGD5, ASPNAT, ZNF234, BCORL1, AASS, FOXJ2, IVNS1ABP, ZNF248, LIMS1, ADGRL2, LINC00472, GLI1, BMPR1A, LRRC4C, TGFB2, KLHL5, RSPO2,
PNPLA6, OLFM2, GNAL, MID1, MAGEA4, LOC730236, ULK4, SLIT2, PROK2, TADA3, LCOR, CCDC141, REEP2, SPECC1L, CEP63, CDIN1, GPC3, EIF4E, SBF2, TTPA, IPO7, DPPA4, TUBB2A, PFAS, KIAA0825,
DST, ZBTB5, AMD1, SIX3, DLX5, RASL10A, ADAMTSL1, LGI1, SOX2, LOC100287015, POC1B, EPB41L2, DIPK1A, SAXO6, SNORA71B, CROCCP3, KIR2DL3, DBF4B, ETV4, CCNJ, TUBB2B, KRABD1-AS1, DNAH10, SMR3A, MIPEP,
MPP7, ZNF37A, PTCH1, KIF1A, HNRNPDL, CEP112, KCNJ12, RERE, CIAPIN1, NR6A1, LTK, NR2F1, B4GALT6, COL5A2, OR7A5

Low expression (91):
- SPAG7 (sperm associated antigen 7)
- RNF181 (ring finger protein 181)
- IFT57 (intraflagellar transport 57)
- CSRP1 (cysteine and glycine rich protein 1)
- PLGRKT (plasminogen receptor with a C-terminal lysine)
- PNPO (pyridoxamine 5'-phosphate oxidase)
- MEOX1 (mesenchyme homeobox 1)
- CBLB (Cbl proto-oncogene B)
- ITPRID2 (ITPR interacting domain containing 2)
- ABTB1 (ankyrin repeat and BTB domain containing 1)
- PPP3CA (protein phosphatase 3 catalytic subunit alpha)
- ANAPC13 (anaphase promoting complex subunit 13)
- GALNT7 (polypeptide N-acetylgalactosaminyltransferase 7)
- LMBRD1 (LMBR1 domain containing 1)
- POU4F3 (POU class 4 homeobox 3)
- ALPK1 (alpha kinase 1)
- RNF103 (ring finger protein 103)
- CITED2 (Cbp/p300 interacting transactivator with ED-rich tail 2)
- MCEE (methylmalonyl-CoA epimerase)
- SH2D4A (SH2 domain containing 4A)
- PLEKHH3 (pleckstrin homology, MyTH4 and FERM domain containing H3)
- MYLIP (myosin regulatory light chain interacting protein)
- SLC27A6 (solute carrier family 27 member 6)
- CD47 (CD47 molecule)
- NPHP4 (nephrocystin 4)
- FNDC3A (fibronectin type III domain containing 3A)
- ABHD4 (abhydrolase domain containing 4, N-acyl phospholipase B)
- ARHGAP18 (Rho GTPase activating protein 18)
- LOC339807
- ABCB6 (ATP binding cassette subfamily B member 6 (LAN blood group))
- HECA (HECA ribonucleoprotein granule regulator)
- SCOC (short coiled-coil protein)
- PNPLA8 (patatin like domain 8, phospholipase A2)
- TMEM217 (transmembrane protein 217)
- DPP7 (dipeptidyl peptidase 7)
- MLX (MAX dimerization protein MLX)
- OAZ1 (ornithine decarboxylase antizyme 1)
- MSLN (mesothelin)
- ODF2L (outer dense fiber of sperm tails 2 like)
- TMEM59 (transmembrane protein 59)
- UBALD2 (UBA like domain containing 2)
- LOC100506325
- GLRX (glutaredoxin)
- KCNJ5-AS1 (KCNJ5 antisense RNA 1)
- GRIK1-AS2 (GRIK1 antisense RNA 2)
- CEP41 (centrosomal protein 41)
- SLC19A2 (solute carrier family 19 member 2)
- TRIM56 (tripartite motif containing 56)
- YPEL3 (yippee like 3)
- GLMP (glycosylated lysosomal membrane protein)
- ADGRG7 (adhesion G protein-coupled receptor G7)
- TAPBPL (TAP binding protein like)
- ZNF302 (zinc finger protein 302)
- TRPV4 (transient receptor potential cation channel subfamily V member 4)
- MAPRE2 (microtubule associated protein RP/EB family member 2)
- CCDC30 (coiled-coil domain containing 30)
- FXYD4 (FXYD domain containing ion transport regulator 4)
- PLEKHM1 (pleckstrin homology and RUN domain containing M1)
- SLC9A8 (solute carrier family 9 member A8)
- NQO1 (NAD(P)H quinone dehydrogenase 1)
- IFIT3 (interferon induced protein with tetratricopeptide repeats 3)
- CRYBB1 (crystallin beta B1)
- PPP3CA-DT (PPP3CA divergent transcript)
- VN1R5 (vomeronasal 1 receptor 5 (gene/pseudogene))
- LRRCC1 (leucine rich repeat and coiled-coil centrosomal protein 1)
- BATF2 (basic leucine zipper ATF-like transcription factor 2)
- CCDC185 (coiled-coil domain containing 185)
- TPRG1 (tumor protein p63 regulated 1)
- THEM4 (thioesterase superfamily member 4)
- BOLA1 (bolA family member 1)
- LOC401134
- IMMT (inner membrane mitochondrial protein)
- GAP43 (growth associated protein 43)
- PRKACG (protein kinase cAMP-activated catalytic subunit gamma)
- VMA22 (vacuolar ATPase assembly factor VMA22)
- COXFA4L2 (cytochrome c oxidase hypoxia associated subunit FA4L2)
- SMARCA2 (SWI/SNF related BAF chromatin remodeling complex subunit ATPase 2)
- IGLV5-45 (immunoglobulin lambda variable 5-45)
- ZFAND2A (zinc finger AN1-type containing 2A)
- ZNF785 (zinc finger protein 785)
- TGOLN2 (trans-golgi network protein 2)
- CD55 (CD55 molecule (Cromer blood group))
- TCN2 (transcobalamin 2)
- FYB2 (FYN binding protein 2)
- GSDMD (gasdermin D)
- IFT46 (intraflagellar transport 46)
- BNIP3L (BCL2 interacting protein 3 like)
- TNFRSF1B (TNF receptor superfamily member 1B)
- KCNK16 (potassium two pore domain channel subfamily K member 16)
- NHLRC3 (NHL repeat containing 3)
- DSPP (dentin sialophosphoprotein)
